# URM1 activating enzyme activity

Organism: Drosophila melanogaster
Source: Gene Ontology annotations
Aspect: molecular function
Evidence codes: IBA biological aspect of ancestor

Catalysis of the activation of the small ubiquitin-related modifier URM1, through the formation of an ATP-dependent high-energy thiolester bond.

Genes annotated directly (1):
- Uba4 (Ubiquitin-like activating enzyme 4): enables, IBA

Identifier: GO:0042292
Parent terms: is a ubiquitin-like modifier activating enzyme activity
